Structure: medulla oblongata basal plate
Species: Mus musculus
Database: Alliance of Genome Resources curated wild-type expression
Identifier: EMAPA:17557
Parent terms: is a hindbrain basal plate; part of medulla oblongata lateral wall
Child terms with annotated genes: medulla oblongata basal plate mantle layer (832); medulla oblongata basal plate marginal layer (34); medulla oblongata basal plate ventricular layer (351); medullary raphe (10); medulla oblongata rest of basal plate (70)
Aspect: anatomical structure
Further genes annotated only to more specific terms: 1129

Genes expressed here (97):
- A530020G20Rik (RIKEN cDNA A530020G20 gene): (TS23, RNA in situ) PMID:21267068
- Acsl4 (acyl-CoA synthetase long-chain family member 4): (TS23, RNA in situ) PMID:21267068
- Add2 (adducin 2): (TS23, RNA in situ) PMID:21267068
- Aimp2 (aminoacyl tRNA synthetase complex-interacting multifunctional protein 2): (TS23, RNA in situ) PMID:21267068
- Akr1b8 (aldo-keto reductase family 1, member B8): (TS23, RNA in situ) PMID:21267068
- Anxa2 (annexin A2): (TS23, RNA in situ) PMID:21267068
- Ap3m2 (adaptor-related protein complex 3, mu 2 subunit): (TS23, RNA in situ) PMID:21267068
- Arhgap24 (Rho GTPase activating protein 24): (TS23, RNA in situ) PMID:21267068
- Arhgdig (Rho GDP dissociation inhibitor gamma): (TS23, RNA in situ) PMID:21267068
- Arl5a (ADP-ribosylation factor-like 5A): (TS23, RNA in situ) PMID:21267068
- Atp5mg (ATP synthase membrane subunit g): (TS23, RNA in situ) PMID:21267068
- Atp6v1c1 (ATPase, H+ transporting, lysosomal V1 subunit C1): (TS23, RNA in situ) PMID:21267068
- Atp6v1e1 (ATPase, H+ transporting, lysosomal V1 subunit E1): (TS23, RNA in situ) PMID:21267068
- Atp6v1g2 (ATPase, H+ transporting, lysosomal V1 subunit G2): (TS23, RNA in situ) PMID:21267068
- Calhm5 (calcium homeostasis modulator family member 5): (TS23, RNA in situ) PMID:21267068
- Capza2 (capping actin protein of muscle Z-line subunit alpha 2): (TS23, RNA in situ) PMID:21267068
- Cdipt (CDP-diacylglycerol--inositol 3-phosphatidyltransferase): (TS23, RNA in situ) PMID:21267068
- Cdk14 (cyclin dependent kinase 14): (TS23, RNA in situ) PMID:21267068
- Cds1 (CDP-diacylglycerol synthase 1): (TS23, RNA in situ) PMID:21267068
- Cenpo (centromere protein O): (TS23, RNA in situ) PMID:21267068
- Cycs (cytochrome c, somatic): (TS23, RNA in situ) PMID:21267068
- Dcun1d5 (defective in cullin neddylation 1 domain containing 5): (TS23, RNA in situ) PMID:21267068
- Dennd6b (DENN domain containing 6B): (TS23, RNA in situ) PMID:21267068
- Echdc2 (enoyl Coenzyme A hydratase domain containing 2): (TS23, RNA in situ) PMID:21267068
- Emb (embigin): (TS23, RNA in situ) PMID:21267068
- Esrra (estrogen related receptor, alpha): (TS21, RNA in situ) PMID:9256346
- Faah (fatty acid amide hydrolase): (TS23, RNA in situ) PMID:21267068
- Fgfbp3 (fibroblast growth factor binding protein 3): (TS23, RNA in situ) PMID:21267068
- Foxb1 (forkhead box B1): (TS23, RNA in situ) PMID:21267068
- Frmd6 (FERM domain containing 6): (TS23, RNA in situ) PMID:21267068
- Hgs (HGF-regulated tyrosine kinase substrate): (TS23, RNA in situ) PMID:21267068
- Hspa2 (heat shock protein family A (Hsp70) member 2): (TS23, RNA in situ) PMID:21267068
- Ints4 (integrator complex subunit 4): (TS23, RNA in situ) PMID:21267068
- Isl1 (ISL1 transcription factor, LIM/homeodomain): (TS20, immunohistochemistry) PMID:14643678
- Jak1 (Janus kinase 1): (TS23, RNA in situ) PMID:21267068
- Kif1a (kinesin family member 1A): (TS23, RNA in situ) PMID:21267068
- Lmtk3 (lemur tyrosine kinase 3): (TS23, RNA in situ) PMID:21267068
- Lnpk (lunapark, ER junction formation factor): (TS23, RNA in situ) PMID:21267068
- Lxn (latexin): (TS23, RNA in situ) PMID:21267068
- Lypd1 (Ly6/Plaur domain containing 1): (TS23, RNA in situ) PMID:21267068
- Map2 (microtubule-associated protein 2): (TS22, immunohistochemistry) PMID:22101279
- Mettl16 (methyltransferase 16, N6-methyladenosine): (TS23, RNA in situ) PMID:21267068
- Micall2 (MICAL-like 2): (TS23, RNA in situ) PMID:21267068
- Mrps15 (mitochondrial ribosomal protein S15): (TS23, RNA in situ) PMID:21267068
- Mtus2 (microtubule associated tumor suppressor candidate 2): (TS23, RNA in situ) PMID:21267068
- Mybpc1 (myosin binding protein C, slow-type): (TS23, RNA in situ) PMID:21267068
- Naa20 (N(alpha)-acetyltransferase 20, NatB catalytic subunit): (TS22, immunohistochemistry) PMID:22101279
- Naa25 (N(alpha)-acetyltransferase 25, NatB auxiliary subunit): (TS22, immunohistochemistry) PMID:22101279
- Nacc2 (nucleus accumbens associated 2, BEN and BTB (POZ) domain containing): (TS23, RNA in situ) PMID:21267068
- Nbl1 (NBL1, DAN family BMP antagonist): (TS23, RNA in situ) PMID:21267068
- Nefm (neurofilament, medium polypeptide): (TS23, RNA in situ) PMID:21267068
- Neurog2 (neurogenin 2): (TS21, RNA in situ) PMID:20058311
- Ngfr (nerve growth factor receptor (TNFR superfamily, member 16)): (TS23, RNA in situ) PMID:21267068
- Npy (neuropeptide Y): (TS23, RNA in situ) PMID:21267068
- Osbpl3 (oxysterol binding protein-like 3): (TS23, RNA in situ) PMID:21267068
- Otp (orthopedia homeobox): (TS20, RNA in situ) PMID:7913821
- P2rx3 (purinergic receptor P2X, ligand-gated ion channel, 3): (TS23, RNA in situ) PMID:21267068
- Pdia4 (protein disulfide isomerase associated 4): (TS23, RNA in situ) PMID:21267068
- Pip4k2a (phosphatidylinositol-5-phosphate 4-kinase, type II, alpha): (TS23, RNA in situ) PMID:21267068
- Plekha5 (pleckstrin homology domain containing A5): (TS23, RNA in situ) PMID:21267068
- Prkcd (protein kinase C, delta): (TS23, RNA in situ) PMID:21267068
- Prpf18 (pre-mRNA processing factor 18): (TS23, RNA in situ) PMID:21267068
- Psma3 (proteasome subunit alpha 3): (TS23, RNA in situ) PMID:21267068
- Rab30 (RAB30, member RAS oncogene family): (TS23, RNA in situ) PMID:21267068
- Rab31 (RAB31, member RAS oncogene family): (TS23, RNA in situ) PMID:21267068
- Rasgef1b (RasGEF domain family, member 1B): (TS23, RNA in situ) PMID:21267068
- Rfx5 (regulatory factor X, 5 (influences HLA class II expression)): (TS23, RNA in situ) PMID:21267068
- Rlig1 (RNA 5'-phosphate and 3'-OH ligase 1): (TS23, RNA in situ) PMID:21267068
- Sel1l3 (sel-1 suppressor of lin-12-like 3 (C. elegans)): (TS23, RNA in situ) PMID:21267068
- Sh3bgrl3 (SH3 domain binding glutamic acid-rich protein-like 3): (TS23, RNA in situ) PMID:21267068
- Shf (Src homology 2 domain containing F): (TS23, RNA in situ) PMID:21267068
- Siae (sialic acid acetylesterase): (TS23, RNA in situ) PMID:21267068
- Skor1 (SKI family transcriptional corepressor 1): (TS23, RNA in situ) PMID:21267068
- Slc13a1 (solute carrier family 13 (sodium/sulfate symporters), member 1): (TS23, RNA in situ) PMID:21267068
- Slc16a3 (solute carrier family 16 (monocarboxylic acid transporters), member 3): (TS23, RNA in situ) PMID:21267068
- Slc25a38 (solute carrier family 25, member 38): (TS23, RNA in situ) PMID:21267068
- Slc35e4 (solute carrier family 35, member E4): (TS23, RNA in situ) PMID:21267068
- Slc45a1 (solute carrier family 45, member 1): (TS23, RNA in situ) PMID:21267068
- Slc61a1 (solute carrier family 61 member 1): (TS23, RNA in situ) PMID:21267068
- Slc9d1 (solute carrier family 9 member D1): (TS23, RNA in situ) PMID:21267068
- St6galnac5 (ST6 (alpha-N-acetyl-neuraminyl-2,3-beta-galactosyl-1,3)-N-acetylgalactosaminide alpha-2,6-sialyltransferase 5): (TS23, RNA in situ) PMID:21267068
- Stambpl1 (STAM binding protein like 1): (TS23, RNA in situ) PMID:21267068
- Syt2 (synaptotagmin II): (TS23, RNA in situ) PMID:21267068
- Tent4a (terminal nucleotidyltransferase 4A): (TS23, RNA in situ) PMID:21267068
- Timm23 (translocase of inner mitochondrial membrane 23): (TS23, RNA in situ) PMID:21267068
- Tmeff2 (transmembrane protein with EGF-like and two follistatin-like domains 2): (TS23, RNA in situ) PMID:21267068
- Tmem127 (transmembrane protein 127): (TS23, RNA in situ) PMID:21267068
- Tmem132e (transmembrane protein 132E): (TS23, RNA in situ) PMID:21267068
- Tspan17 (tetraspanin 17): (TS23, RNA in situ) PMID:21267068
- Txn1 (thioredoxin 1): (TS23, RNA in situ) PMID:21267068
- Tyro3 (TYRO3 protein tyrosine kinase 3): (TS23, RNA in situ) PMID:21267068
- Ube4a (ubiquitination factor E4A): (TS23, RNA in situ) PMID:21267068
- Unc5b (unc-5 netrin receptor B): (TS23, RNA in situ) PMID:21267068
- Uqcrb (ubiquinol-cytochrome c reductase binding protein): (TS23, RNA in situ) PMID:21267068
- Usp14 (ubiquitin specific peptidase 14): (TS23, RNA in situ) PMID:21267068
- Zdhhc2 (zinc finger, DHHC domain containing 2): (TS23, RNA in situ) PMID:21267068
- Zeb1 (zinc finger E-box binding homeobox 1): (TS20, immunohistochemistry) PMID:14643678
